Transcription factor: HMX3 (H6 family homeobox 3)
Species: Homo sapiens
Database: ChEA3 tissue library, colon
Content: genes co-expressed with the factor in samples of this tissue

Co-expressed genes (300):
CPLX2 ADRA1B SPANXC NKD1 AC005077.7 ALK RP11-344N17.6 TLK2P1 HMGN1P36 C1GALT1C1L AC005105.2 LHX1 OBP2B SP9 RPS12P20 PPATP1 FGF20 FGF19 RP11-296A16.1 KRT18P11 GSX1 DLX5 INHBB RP11-680E19.2 RP11-478C6.1
NXF2 LRFN2 NXF2B SCGB1D2 CALML3 KRT6A RP11-325L12.3 PRR18 OTOP1 COL9A3 OR2AG1 H2BC14 TENT5D CPSF4L RPSAP6 AC023347.2 H3C11 RP11-627D16.2 SP5 RP11-342F17.2 LHFPL1 LPA RPL7L1P11 AVPR1B RP1-81D8.4
FZD1 RPL13P4 OBP2A KREMEN1 RP11-584P21.4 CYCSP6 WNT6 KRT5 STRA6 APCDD1 TMPRSS5 RP11-622C24.1 AC012512.1 CA8 POU4F3 H1-9P KRT71 NSMF AC096582.8 KB-1592A4.16 PRR20A PRR20B PRR20D PRR20E RP11-432M8.21
PRR20C RP13-379L11.3 RBP1 PRDM13 CILK1 FGF3 DLGAP1 GABRA3 ADRA2C SH3BP4 RASL11B H4C14 HAUS6P3 FOXL2 NANOS1 AC119403.1 HORMAD1 RP11-432M8.19 H2AC16 CTC-470C15.1 TOP2A GAPDHP1 IGFL1 KLRG2 RP11-112J1.1
CST9 KRT74 GNG4 FOXI1 RP11-395L14.13 NIFKP6 AC005154.8 DARS2 MORC1 H3C12 HES6 SPATA46 RPSAP7 RP11-315O8.1 CHRNB2 NME1P1 CCT5 ATP6V0A4 CH17-125A10.1 C11orf91 PTPRN2 ASPSCR1 H2BC10 KRT75 FAR1P1
TRIP13 CST9LP2 ASB4 SERF1AP1 AFAP1L2 SCML1 BEST2 TNFRSF19 OXGR1 PCDHA3 H1-5 DNAH9 HTR2C BMP7 RAP2A CD8B2 ACP4 VWA2 BEX5 AOPEP POU3F2 PIMREG AQP4 HMGN1P16 PPP2R2C
SPAG5 KRT23 PASD1 H4C13 RP5-1059H15.1 AC005943.2 NUF2 SOX14 AC074290.1 ADAMTS18 H1-3 DUXAP2 H2AC15 GLI3 DLL3 CNTN1 H3C13 TGM2 KRT80 SLC48A1 TMEM107 SRPK2 H2AC14 SPATA32 LRRN4
KIF4A H2BC21 OSTCP8 MYCN TUFMP1 OBSL1 SOX2 ISM1 RPL7AP28 TMEM198 HJURP CBY2 YWHAQ EDARADD MSH6 FAM209A RP11-125H8.1 DHFR RP1-317E23.6 PPME1 MGAT5 GPR37 ENPP7P5 CAPN9 CCNL1
AMOT DLX6 CXorf51B GDF1 RP11-293G6__B.8 SNRPGP1 DACT1 IBSP CENPO RIMBP2 TARS1 PTTG1 LL0XNC01-116E7.1 FOXQ1 RP11-51L5.3 GPR155 H2BC26 CALHM3 ETNPPL WNT10A PPIA XRCC5 CEP72 COPS8 PCDHB3
RAP1AP SLC25A13 HMMR DHFRP1 GMCL1P2 RP11-672A2.7 GRM8 BUB1 AURKA EIF4A1 KCNH8 ATPSCKMT KANK4 AC087762.1 TYRP1 APEX2 UBA2 ANLN E2F1 SMC2 ZNF887P RP11-175B9.3 CYP4F34P ALX4 MCM7
ISM2 FOXA2 TUBA1B MYO10 SLC1A5 PRB3 NUP155 VGLL2 MEPCE TBXT LYZL2 SENP3 H3C15 H3C14 EN2 SMC4 SYK ZNF849P HDGFP1 CARS1P2 ID4 H2AC21 GPR153 H2BC8 CDK15
SPANXD SCG2 FAM43B BARD1 HTATSF1P2 TTK MTND5P40 RP11-476C8.2 PTPA ETV5 PDIA3P1 NUP88 SRSF9P1 AMMECR1 CACNG6 KCNJ9 GGTLC5P OR7E163P GJB1 CNTNAP5 MRPS36P5 ABTB3 CDRT15P1 KIF20A ZNF704
